DAPK2
Homo sapiens, miEAA, miRTarBase mature

microRNAs (16):
- hsa-miR-135a-5p
- hsa-miR-335-5p
- hsa-miR-3667-5p
- hsa-miR-4263
- hsa-miR-4509
- hsa-miR-4744
- hsa-miR-4799-5p
- hsa-miR-515-5p
- hsa-miR-519d-5p
- hsa-miR-519e-5p
- hsa-miR-520g-3p
- hsa-miR-520h
- hsa-miR-548u
- hsa-miR-5695
- hsa-miR-576-5p
- hsa-miR-7161-5p
